Transcription factor: CPEB1 (cytoplasmic polyadenylation element binding protein 1)
Species: Homo sapiens
Database: ChEA3 tissue library, adipose
Content: genes co-expressed with the factor in samples of this tissue

Co-expressed genes (300):
SYT14, ADH6, CTSLP2, ASB15, RP5-994D16.11, RP11-480O10.2, AC073055.2, RP11-350G24.2, ANKS1B, TOX4, AMER3, RP11-334E6.2, FAM110B, LRRC4C, SKIDA1, KIAA1210, RPS2P45, RP11-93O17.2, CTD-2369P2.10, RP11-473P24.2, RUNX3, PCNX2, CELF4, ZNF570, HMGN1P14,
ONECUT2, RIPPLY3, FAM234B, CCNI2, TRIM41, RP11-628J14.1, SHOX, CYP1A2, LLNLF-187D8.1, IL5RA, OSBPL6, ZNF578, RPS3AP46, GJD2, HEPACAM, PAK3, RAD52, ERCC4, UBTFL9, SPATA17, PITX1, ZNF100, GABBR2, CNKSR2, CDH7,
MOGAT3, PCDHB9, MARVELD3, GCNT4, GRM3, RND2, RP4-569D19.5, ZNF527, OCLN, GPR35, RAD51C, ZNF284, EPPK1, KXD1, COA6, SLITRK5, DNMT3A, SPATA4, RP11-617J18.1, ZNF66, GINS4, SLC17A8, PCDHB1, RP11-503N18.5, PPARA,
EYA1, CEP41, SLC3A1, MPZL3, EEF1A1P14, MS4A10, AC000367.1, KBTBD7, LRRC69, RP11-43P5.1, ZDHHC2, AC091493.1, NUDT6, PDGFA, GPR85, NPAS3, ARID3A, CACNG2, PAX1, HNF1B, PRRT2, ZNF70, RP11-229P13.2, ZNF414, STRIP2,
SLC41A2, SDC3, LIPH, SRCIN1, CD47, CNR2, PLCE1, FGF18, PRLHR, BCDIN3D, AFMID, PRRG3, SRSF6, CTD-2062F14.2, CAMK2B, HINFP, ZNF268, CDC42SE1, GDPGP1, AL513523.1, AL513523.2, BMPR1B, PCDHA5, RPGRIP1, PIGX,
TIAL1, SLC15A1, SYT12, CELF5, ANK3, ZNF280B, MIR1915HG, FANK1, TBR1, NPFFR1, PGBD4, MYOG, SENP2, HAUS5, WDR31, TNFRSF13C, SHISA2, TRIM72, CPNE5, MEMO1, PDZD7, NMD3, CFAP157, RSRC1, GBP1P1,
PARD6B, KCNJ3, APOBEC3D, ELAVL3, NTNG1, ALG14, KPNB1, MIMS1, DCLRE1C, COMMD4, U2AF1L4, KICS2, KCNMB4, ZNF836, B3GAT2, ZNF688, SLC30A7, GRIN2A, PPM1N, CYCSP35, SUZ12P1, MRPS23, KAT7, KAT8, TRIM59,
RP11-38O23.4, WNT3, CHST5, METTL2A, NCALD, KCNJ2, FAM76A, EGLN3, RIC3, TIMM50, GPATCH2, METTL9, SLC60A2P1, AHDC1, PXMP4, INTS6, LRRC37A, LANCL3, C16orf54, TMPRSS3, PCSK6, H4C15, WDR36, DLX6, RALYL,
SLX4IP, TBC1D7, EMX2, PPIL6, MMACHC, ZSWIM1, PTGIR, DPF3, STK31, FGF8, MYO15A, BTBD7P1, RNASEH2B, RAB12, SHROOM1, BTBD9, CDKL1, PAX5, CACNA1A, TNFSF13B, SCYL3, SLC26A4, MYO3B, ZBTB20, MIXL1,
CCR4, MIA2, ZNF286B, FAM110D, SLC35F1, TFAP2C, ZNG1E, ZNF652, ACVR2A, RBM41, VRK3, SLC25A48, FBXL17, SAMD12, CENPQ, ZNF333, PIAS2, RP11-217O12.1, EFR3B, SCUBE1, KCNMB1, RP11-354K4.1, RP11-113I24.1, RBM23, WDR43,
ATP1B2, PPIAL4G, SLC14A1, TBX5, MAFF, DPP6, NT5DC3, KLLN, MYO9A, PIGR, MTHFD2P1, HACE1, ZNF546, AMMECR1, USP49, CD3G, CD226, ACSL6, SERAC1, SYCP3, ARL4A, CEBPZOS, RAP2C, MARVELD2, PCDHGA10,
REX1BD, CSMD1, DCUN1D3, VDAC1P8, PLEKHA3, EFCAB11, TMEM144, PCDH17, FBXO21, TRIM38, TTLL5, BROX, FGD1, IFT88, CDIN1, KSR2, HDAC9, PRCP, NINL, CHIC2, ADRB1, SYT5, DDX52, MTTP, CARMIL1
